Organism: Caenorhabditis elegans
Source: Alliance of Genome Resources disease annotations
Evidence codes: IEA electronic annotation

Associated genes (2):
- daf-2 (Insulin-like receptor subunit beta;Protein kinase domain-containing protein;receptor protein-tyrosine kinase): marker via orthology, IEA based on Igf1r (Rno)
- mgl-2 (G-protein coupled receptors family 3 profile domain-containing protein): marker via orthology, IEA based on Grm5 (Rno)

Disease: alcoholic neuropathy
A condition where damage to the peripheral nervous system (including the peripheral elements of the autonomic nervous system) is associated with chronic ingestion of alcoholic beverages. The disorder may be caused by a direct effect of alcohol, an associated nutritional deficiency, or a combination of factors. Clinical manifestations include variable degrees of weakness; ATROPHY; PARESTHESIAS; pain; loss of reflexes; sensory loss; diaphoresis; and postural hypotension. (From Arch Neurol 1995;52(1):45-51; Adams et al., Principles of Neurology, 6th ed, p1146)
Identifier: DOID:14183
Synonyms: alcoholic axonal neuropathies; Alcoholic Axonal Neuropathy; Alcoholic Neuropathies; Alcoholic Polyneuritides; Alcoholic Polyneuritis; Alcoholic Polyneuropathies
Parent terms: is a polyneuropathy; is a inflammatory and toxic neuropathy; is a Alcohol-Induced Disorders, Nervous System
